# immunodeficiency 95

Organism: Homo sapiens
Source: Alliance of Genome Resources disease annotations
Evidence codes: IAGP association of genotype and phenotype

A primary immunodeficiency disease that is characterized by the onset of recurrent and severe viral respiratory infections in infancy or early childhood and that has material basis in homozygous loss-of-function mutation in the IFIH1 gene on chromosome 2q24.

Associated genes (1):
- IFIH1 (interferon induced with helicase C domain 1): implicated, IAGP

Identifier: DOID:0061065
Synonyms: IMD95
Parent terms: is a autosomal recessive disease; is a primary immunodeficiency disease
